Pathway: Clocinizine H1-Antihistamine Action
Species: Rattus norvegicus
Database: SMPDB, Enrichment Map gene sets
Identifier: SMP0062788
Note: members projected from human orthologs

Genes (7):
Plcb1, Nfkb1, Hrh1, Itpr1, Gnaq, Gnb1, Prkcb
